Organism: Candida dubliniensis CD36
Source: Gene Ontology annotations
Aspect: biological process
Evidence codes: IEA electronic annotation

Genes annotated directly (1):
- DAP1 (Dap1p): acts upstream of or within, IEA

GO term: ergosterol biosynthetic process
The chemical reactions and pathways resulting in the formation of ergosterol, (22E)-ergosta-5,7,22-trien-3-beta-ol, a sterol found in ergot, yeast and moulds.
Identifier: GO:0006696
Synonyms: ergosterol anabolism; ergosterol biosynthesis; ergosterol formation; ergosterol synthesis
Parent terms: is a ergosterol metabolic process; is a sterol biosynthetic process; is a phytosteroid biosynthetic process; is a secondary alcohol biosynthetic process
